Organism: Homo sapiens
Source: miEAA, miRPathDB GO Biological process mature

microRNAs (1):
hsa-miR-892b

microRNA set: regulation of long-term neuronal synaptic plasticity
